Organism: Homo sapiens
Source: Gene Ontology annotations
Aspect: biological process
Evidence codes: IEA electronic annotation

Genes annotated directly: involved in, IEA (19):
ADCY1, ADCY10, ADCY2, ADCY3, ADCY4, ADCY5, ADCY6, ADCY7, ADCY8, ADCY9, GUCY1A1, GUCY1A2, GUCY1B1, GUCY1B2, GUCY2C, GUCY2D, GUCY2F, NPR1, NPR2

Further genes annotated to more specific terms (7):
NTSR1, CARTPT, NPPC, NPPA, NPPB, ADCYAP1R1, EDNRB

GO term: cyclic nucleotide biosynthetic process
The chemical reactions and pathways resulting in the formation of a cyclic nucleotide, a nucleotide in which the phosphate group is in diester linkage to two positions on the sugar residue.
Identifier: GO:0009190
Synonyms: cyclic nucleotide anabolism; cyclic nucleotide biosynthesis; cyclic nucleotide formation; cyclic nucleotide synthesis
Parent terms: is a nucleotide biosynthetic process; is a cyclic nucleotide metabolic process
Child terms with annotated genes: cAMP biosynthetic process (13); cGMP biosynthetic process (13)
